Organism: Homo sapiens
Source: Enrichr library Rummagene transcription factors
Set type: gene sets mined from supplementary tables of open-access papers
Resource: https://rummagene.com/

Genes (1141):
AASS, ABCA1, ABCA7, ABCB5, ABCC6, ABCG1, ABHD17C, ABLIM3, ABTB2, ABTB3, ACER2, ACHE, ACKR3, ACOD1, ACSS3, ACTA2, ACVR1B, ACVRL1, ACY3, ADA, ADAM12, ADAM8, ADAMDEC1, ADAMTS13, ADAMTS14,
ADAMTS5, ADAMTSL4, ADCY4, ADCY6, ADGRA2, ADGRB1, ADGRD1, ADGRE1, ADGRG3, ADM, ADORA2A, ADRB1, ADRB3, ADSS1, ADTRP, AEN, AGRP, AIF1, AIM2, AK4, AK4P3, ALDOC, ALOX5, ALOX5AP, AMPD3,
AMPH, ANG, ANGPTL4, ANKEF1, ANKLE1, ANKRD22, ANKRD33B, ANKRD35, ANKRD37, ANPEP, ANTXR2, ANXA3, AOC1, AOX1, APBB3, APOBEC3B, APOBEC3D, APOBEC3F, APOBEC3G, APOBEC3H, AQP9, AR, ARAP3, AREG, ARG2,
ARHGAP18, ARHGAP19, ARHGAP20, ARHGAP26, ARHGAP27, ARHGEF37, ARID3B, ARID5B, ARL4C, ARMC2, ARNT2, ARRDC3, ASF1B, ASGR1, ASGR2, ASMT, ASPHD2, ATAD5, ATOH8, ATP2A3, ATP2C1, ATP8B3, ATP8B4, AVIL, B3GNT5,
B3GNT7, B4GALT6, BAHCC1, BANK1, BATF2, BBC3, BCL2L11, BCL2L14, BCL3, BCL9L, BEX1, BEX2, BEX3, BNIP3, BNIP3L, BRCA2, BRD3, BRD8, BST1, BTBD8, BTG1, BTG3, C1QTNF1, C1RL, C2CD4A,
C2CD4B, C3, CA12, CA13, CACNA1G, CACNA2D4, CACNB1, CACNB3, CADM4, CALD1, CALHM6, CALML4, CAMSAP3, CASKIN2, CASP4, CASP5, CASTOR1, CASTOR2, CASTOR3P, CATIP, CATSPER1, CBX7, CCDC170, CCDC184, CCDC87,
CCL15, CCL17, CCL18, CCL19, CCL2, CCL20, CCL23, CCL3, CCL3L1, CCL3L3, CCL4, CCL4L1, CCL4L2, CCL7, CCL8, CCM2L, CCNG2, CCR2, CCR3, CCR7, CD101, CD14, CD163, CD1D, CD200,
CD209, CD300A, CD300E, CD300LD, CD38, CD44, CD70, CD72, CD80, CD93, CDC42EP2, CDC42EP4, CDC50A, CDCP1, CDKN1A, CDKN1C, CDKN2C, CDKN2D, CDR2L, CEACAM1, CEACAM19, CEACAM3, CEACAM4, CEACAM5, CEACAM6,
CEACAM7, CEBPB, CEBPE, CEMIP, CEMIP2, CES3, CFAP119, CFAP58, CFAP97D1, CFB, CH25H, CHDH, CHN2, CHRM4, CHRNE, CHST2, CHST3, CISH, CIT, CKB, CLDN7, CLEC12B, CLEC1A, CLEC4A, CLEC4D,
CLEC4G, CLEC5A, CLSTN3, CLU, CMIP, CMPK2, CNGB1, CNIH2, COL1A2, COL7A1, COLGALT2, COX6B2, CPLX2, CPT1B, CPXM1, CR1, CR1L, CRACDL, CRACR2B, CREB5, CREBRF, CREG2, CREM, CRISPLD2, CRLF2,
CRYBB1, CSF1R, CSF2RA, CSF2RB, CSF3, CSRNP1, CTDSP2, CTF1, CTSL, CTSV, CXCL1, CXCL10, CXCL11, CXCL13, CXCL16, CXCL2, CXCL3, CXCL5, CXCL6, CXCL9, CXCR2, CXCR4, CYB5R2, CYFIP2, CYP2C18,
CYP2C19, CYP2C9, CYP3A5, CYRIA, CYSLTR1, CYSLTR2, CYTIP, CYYR1, DAB2IP, DCHS1, DCPH1, DCUN1D3, DDB2, DDIT4, DDR1, DDX60, DEF6, DENND11, DENND1A, DENND3, DENND5A, DEPP1, DLEC1, DLEU7, DLG5,
DLGAP3, DLL1, DNAH11, DNAH17, DNER, DPYD, DQX1, DRC4, DRC7, DSC2, DSE, DSG2, DUSP1, DUSP4, DUSP5, DYNC2H1, DYNLT5, DYSF, E2F7, EAF1, EBF1, EBI3, EDA2R, EDNRB, EFCAB12,
EFEMP2, EGLN1, EGLN3, EIF2AK2, ELANE, ELK3, ELL, ELOVL3, ELOVL7, ENO2, ENOX1, ENPP2, ENPP4, EPB41L3, EPHB3, EPOR, EPSTI1, EQTN, ERBB2, EREG, ERMN, ERRFI1, ETS2, ETV3L, ETV5,
EVI2A, EYA4, F13A1, F2RL1, F8, FAM110B, FAM124A, FAM13A, FAM168A, FAM20A, FAM234B, FANCD2, FANCI, FAS, FBXO24, FBXO39, FCGR2A, FCGR2B, FCGR2C, FCGR3A, FCGR3B, FCN1, FCN2, FDXR, FES,
FEZ1, FFAR2, FGF11, FGF13, FHAD1, FJX1, FLOT1, FLT3, FOLR2, FOLR3, FOS, FOSB, FOSL2, FOXD4, FOXD4L1, FOXD4L3, FOXD4L4, FOXD4L5, FOXD4L6, FOXO3, FOXQ1, FPR1, FRAT1, FSTL1, FURIN,
GABBR1, GAD1, GADD45A, GAL3ST4, GAPT, GAREM2, GBGT1, GBP1, GBP2, GBP3, GBP5, GCA, GCH1, GFAP, GIMAP6, GIMAP8, GJA3, GJB2, GLI3, GLIS2, GLIS3, GLT1D1, GLTPD2, GLUL, GNA15,
GNG11, GNG8, GOLM2, GPBAR1, GPR132, GPR162, GPR27, GPR82, GPR84, GRIK5, GRIN3B, GXYLT2, H1-0, H1-2, H2AC4, H2AC8, H2BC11, H2BC18, H2BC5, H6PD, HAS1, HBB, HBD, HBEGF, HCAR2,
HCAR3, HCRTR1, HECW2, HELZ2, HES1, HEY1, HIF1A, HIP1, HIPK2, HIVEP2, HMGA2, HNMT, HP, HPN, HPR, HPSE, HRH2, HS3ST1, HS3ST3A1, HS3ST3B1, HSD17B13, HSH2D, IDO1, IDO2, IER3,
IER5, IFI27, IFI27L1, IFI27L2, IFI44, IFI44L, IFIT1, IFIT1B, IFIT2, IFIT3, IFITM2, IFITM3, IFNAR2, IFT57, IGF2BP2, IGFBP2, IGFBP4, IGLON5, IGSF3, IGSF9, IL10RA, IL13RA1, IL15, IL15RA, IL17RB,
IL18R1, IL19, IL1A, IL1B, IL1RAP, IL21R, IL24, IL27, IL2RA, IL36G, IL3RA, IL6, IL7, IL7R, ILDR1, INHBA, INKA2, INSM1, IRAG1, IRAK3, IRF4, IRF7, IRF9, ISG15, ISL2,
ITGA7, ITGA9, ITGAV, ITGB3, ITGB8, ITIH1, ITPKA, ITPR2, IVNS1ABP, JAG2, JAK3, JAKMIP3, JAML, KCNE5, KCNJ10, KCNJ15, KCNJ2, KCNMB1, KCNN3, KDM7A, KIF11, KIF14, KIF3C, KIFC3, KL,
KLHDC7B, KNDC1, KREMEN1, KRT36, KSR1, LAD1, LAMA3, LAMB1, LAMC1, LAMC2, LAMP3, LAMP5, LAT2, LATS2, LEP, LETM2, LGALS12, LGALS3BP, LGI2, LILRA1, LILRA2, LILRA3, LILRA4, LILRA5, LILRA6,
LILRB1, LILRB2, LILRB5, LIMK2, LIN7A, LIPC, LIPN, LMNTD2, LMO2, LMTK1, LPAR1, LRG1, LRP5, LRRC25, LRRC32, LRRC4, LRRC46, LRRC61, LRRC63, LRRK2, LTBP2, LYN, LYRM1, LYVE1, MAK,
MAML3, MAMLD1, MAN1C1, MAOA, MAP1LC3A, MAP3K7CL, MAP3K8, MAPK8IP2, MAPRE3, MARCKSL1, MAS1, MB21D2, MBOAT2, MCEMP1, MCF2, MCTP2, MDM2, MEFV, MEGF9, MEIS1, MEIS3, MEIS3P1, MEIS3P2, MERTK, MET,
METRNL, MFAP5, MGAM, MLC1, MMP1, MMP14, MMP17, MN1, MOB3B, MPP3, MPZL2, MRC1, MS4A14, MS4A4A, MS4A4E, MSRB3, MT1X, MT2A, MTMR11, MTSS1, MUC1, MX1, MX2, MXD1, MYBL1,
MYCBPAP, MYCL, MYCLP1, MYH11, MYLIP, MYLK3, MYO15B, MYO1A, MYO1G, MYO7B, MYOM1, N4BP1, NAALADL1, NACAD, NAIP, NAMPT, NCCRP1, NCF1, NCF1B, NCF1C, NDP, NDST2, NECTIN2, NECTIN4, NEU4,
NEURL1B, NEURL2, NEURL3, NF1, NFE2, NFIL3, NFKBIZ, NHS, NID2, NIM1K, NKG7, NKX3-1, NLGN2, NLRP1, NLRP3, NMNAT2, NNMT, NOD2, NOTCH4, NPFFR1, NR4A1, NR4A2, NRG1, NRN1, NRP1,
NSUN7, NT5DC2, NTN1, NTSR1, NUAK2, NUDT10, NUDT11, NUTM2A, NUTM2B, NUTM2D, NUTM2E, NUTM2F, NUTM2G, NXF3, NYNRIN, OAS2, OASL, ODAD3, ODAD4, OLFML2B, OLIG1, OLIG2, OLR1, OMG, OSM,
OTUD1, P2RY6, P3H2, P4HA1, PADI4, PANX2, PAPLN, PARP9, PATL2, PCBP3, PCDH12, PCGF2, PCNA, PCNX1, PCOLCE, PCOLCE2, PCSK5, PDCD1LG2, PDE1B, PDE4A, PDE4B, PDE4C, PDE4D, PDGFRL, PDK1,
PDPN, PELI1, PELI2, PER1, PF4, PF4V1, PFKFB1, PFKFB3, PFKFB4, PGA3, PGA4, PGA5, PGF, PGS1, PHC1, PHC2, PHF21A, PID1, PIK3AP1, PILRB, PIM2, PLAUR, PLB1, PLCD3, PLCH1,
PLD2, PLEKHA4, PLEKHA7, PLEKHG1, PLEKHG2, PLEKHN1, PLIN5, PLK2, PLOD2, PLSCR1, PLSCR4, PLTP, PLXNA2, PLXNB1, PLXNB3, PMP22, PNPLA2, PNRC1, POU2F2, PPBP, PPFIA4, PPM1N, PPP1R13L, PPP1R17, PPP1R3B,
PPP1R3G, PPP2R5B, PRC1, PRDM1, PRDM8, PREX1, PRKD2, PRL, PROB1, PROCR, PROK2, PROS1, PRR16, PRSS27, PRSS57, PRSS8, PRUNE2, PSG1, PSG3, PSG4, PSG6, PSG7, PSG8, PSG9, PSRC1,
PSTPIP1, PSTPIP2, PTGER2, PTGER4, PTGFRN, PTGS2, PTPN2, PTPRU, QSOX1, RAB31, RAB34, RAB37, RAB3C, RAB44, RAMP1, RAPGEF5, RARA, RASGRP4, RB1, RBM44, RBMS2, RBP1, RBPJ, RCAN2, RCN3,
RDH16, REC8, RETN, RFLNB, RFX2, RFX8, RGMA, RGS2, RHBDD2, RHBDL3, RHOBTB3, RHOH, RHOU, RHPN1, RIGI, RIN2, RINL, RNASE2, RNASE3, RNASE4, RND1, RNF144B, RNF145, RNF149, RNF150,
RNF19B, RNF213, RPGR, RPGRIP1, RPS27L, RRM2B, RSAD2, RTN2, RUBCNL, RUFY4, RUNDC3A, RUNX2, RYBP, S100A8, S100A9, S100B, S100Z, S1PR3, SAMSN1, SATB1, SBNO2, SCG3, SCN1B, SCN4B, SCRN1,
SDC2, SEC14L5, SECTM1, SELENOM, SELPLG, SEMA3B, SEMA3F, SEMA4B, SEMA4C, SEMA4D, SEMA6B, SEPTIN10, SERPINA1, SERPINB10, SERPINB2, SERPINB7, SERPINB9, SERPING1, SESN2, SH3PXD2B, SHISA4, SIGLEC1, SIGLEC10, SIGLEC11, SIGLEC14,
SIGLEC16, SIGLEC24P, SIGLEC5, SIGLECL1, SIPA1L1, SIRPB1, SIRPG, SKIL, SKOR1, SLA, SLAMF1, SLAMF9, SLC11A1, SLC12A5, SLC16A10, SLC1A2, SLC22A16, SLC22A23, SLC22A4, SLC22A5, SLC24A3, SLC24A4, SLC25A19, SLC25A27, SLC25A37,
SLC2A1, SLC2A14, SLC2A3, SLC39A8, SLC41A1, SLC41A2, SLC43A2, SLC44A1, SLC45A1, SLC4A9, SLC6A8, SLC8A1, SLCO2B1, SLCO5A1, SMAGP, SMAP2, SMARCD3, SMCO4, SMIM5, SMOX, SMPDL3A, SMPDL3B, SNAI1, SOCS1, SOCS2,
SOCS3, SOD2, SORCS2, SORL1, SOWAHC, SOX5, SPACA6, SPAG4, SPAG6, SPATA18, SPATA6, SPATA9, SPATC1, SPINT2, SPNS2, SPOCK1, SPTBN5, SRA1, SRGN, SRSF12, SSH2, ST3GAL1, ST8SIA4, STAB1, STAC,
STAT4, STEAP1, STEAP1B, STING1, STK32B, STOM, STON2, STX1A, STX1B, SYN1, SYNDIG1L, SYNPO, SYNPO2, SYT11, SYT17, TAFA2, TANC1, TAP1, TBC1D30, TBC1D9, TBX6, TCAF2, TCAF2C, TCP11L2, TEAD3,
TEKTIP1, TESMIN, TET2, TFPI2, TGFA, TGFB1I1, TGFBI, TGM5, THBD, THBS1, TIGD3, TIMP1, TINAGL1, TINCR, TLE4, TLR1, TLR2, TLR8, TM4SF1, TMC4, TMEM107, TMEM132A, TMEM150C, TMEM176A, TMEM236,
TMEM26, TMEM269, TMEM45B, TMEM52B, TMEM63C, TMEM71, TMEM9, TMIGD3, TMOD2, TMPRSS13, TNFAIP6, TNFAIP8, TNFRSF10A, TNFRSF10B, TNFRSF10C, TNFRSF10D, TNFRSF1B, TNFRSF8, TNFSF10, TNFSF13, TNFSF4, TNFSF9, TNIK, TNIP1, TNIP3,
TNNT1, TNNT2, TOGARAM2, TPBGL, TREM1, TREML2, TRIB1, TRIM7, TSGA10IP, TSHZ3, TSKS, TSNAXIP1, TSPAN7, TWIST1, TXLNB, TXNIP, TYMP, TYMS, UBALD2, UHRF1, ULK1, UPB1, UPK3B, USB1, USP18,
USP41P, VAMP4, VAMP5, VAV3, VCAN, VDR, VEGFA, VLDLR, VMO1, VSIG4, VSIR, VTN, VWA1, VWA3A, VWCE, WAS, WASF1, WDR17, WDR54, WDR76, WNK2, WNT5A, WNT5B, XAF1, XCR1,
YAP1, YPEL2, YPEL3, ZC3H12A, ZDHHC20, ZFP36, ZHX2, ZMYND15, ZNF292, ZNF319, ZNF365, ZNF395, ZNF462, ZNF467, ZNF469, ZSWIM4

Gene set: PMC8635809-Table 2.xls-LPS-upregulated-Unnamed 4 IRF6
Study: PMC8635809
